microRNA set: ALG8
Species: Homo sapiens
Database: miEAA, NPInter mature

microRNAs (17):
hsa-miR-195-3p, hsa-miR-190b-5p, hsa-miR-708-3p, hsa-miR-877-3p, hsa-miR-3139, hsa-miR-371a-3p, hsa-miR-376c-3p, hsa-miR-146b-5p, hsa-miR-138-2-3p, hsa-miR-142-3p, hsa-miR-135b-5p, hsa-miR-7153-5p, hsa-miR-146a-3p, hsa-miR-433-3p, hsa-miR-5590-3p, hsa-miR-28-3p, hsa-miR-190a-5p
